Organism: Mus musculus
Source: miEAA, MNDR mature

microRNAs (1):
mmu-miR-298-5p

microRNA set: Kennedy's disease
